# cabergoline

Organism: Homo sapiens
Source: DSigDB
Evidence: PubChem bioassay activity

Targets (7):
- HTR2B (5-hydroxytryptamine receptor 2B)
- HTR1A (5-hydroxytryptamine receptor 1A)
- HTR2C (5-hydroxytryptamine receptor 2C)
- HTR1B (5-hydroxytryptamine receptor 1B)
- HTR2A (5-hydroxytryptamine receptor 2A)
- HTR1D (5-hydroxytryptamine receptor 1D)
- DRD3 (dopamine receptor D3)
